negative regulation of canonical Wnt signaling pathway involved in osteoblast differentiation (GO:1905240)
Mus musculus, miEAA, GO Annotations indirect mature

microRNAs (15):
mmu-miR-466q, mmu-miR-466m-3p, mmu-miR-466f-3p, mmu-miR-669f-3p, mmu-miR-466o-3p, mmu-miR-709, mmu-miR-467f, mmu-miR-495-3p, mmu-miR-205-5p, mmu-miR-329-3p, mmu-miR-669c-3p, mmu-miR-155-5p, mmu-miR-344-3p, mmu-miR-362-3p, mmu-miR-1192
